Organism: Mus musculus
Source: miEAA, miRPathDB GO Biological process mature

microRNAs (3):
mmu-miR-151-5p, mmu-miR-1194, mmu-miR-1912-3p

microRNA set: activation of store-operated calcium channel activity
